# GO0048762 mesenchymal cell differentiation

Organism: Homo sapiens
Source: miEAA, miRWalk GO mature

microRNAs (41):
- hsa-let-7a-5p
- hsa-let-7b
- hsa-let-7b-5p
- hsa-let-7c
- hsa-let-7c-5p
- hsa-let-7d-5p
- hsa-let-7e
- hsa-let-7e-5p
- hsa-let-7f-5p
- hsa-let-7g
- hsa-let-7g-5p
- hsa-miR-1-3p
- hsa-miR-101-3p
- hsa-miR-10a-5p
- hsa-miR-124-3p
- hsa-miR-125b-5p
- hsa-miR-128-3p
- hsa-miR-133b
- hsa-miR-140-5p
- hsa-miR-142-3p
- hsa-miR-155-5p
- hsa-miR-16-5p
- hsa-miR-181b-5p
- hsa-miR-185-5p
- hsa-miR-186-5p
- hsa-miR-19b-1-5p
- hsa-miR-204-5p
- hsa-miR-22-3p
- hsa-miR-26a-5p
- hsa-miR-26b-5p
- hsa-miR-296-3p
- hsa-miR-335-5p
- hsa-miR-342-3p
- hsa-miR-34a-5p
- hsa-miR-34b-3p
- hsa-miR-34c-5p
- hsa-miR-370-3p
- hsa-miR-424-5p
- hsa-miR-744-5p
- hsa-miR-760
- hsa-miR-98-5p
